# CEBPB-23403033-LIVER-MOUSE

Organism: Mus musculus (genes given as human orthologs)
Source: Harmonizome dataset ChEA Transcription Factor Binding Site Profiles
Set type: transcription factor binding site profile
Association: gene-transcription factor binding site profile associations from low-throughput or high-throughput transcription factor functional studies
Measurement: association by data aggregation

Genes (356):
HPGD, RABIF, CES1, MMP19, RPS6KB2, UGT3A2, ZBTB48, PER1, RNF40, SRSF5, HLTF, NFKBIL1, NARS1, FAM161B, IARS1, IYD, PROC, SCARNA17, PCBD1, HCFC1R1, LOC102723903, TMCO6, ARMC8, AP5S1, VNN3P,
KXD1, E4F1, GNL2, RANBP2, ORM1, ABCC3, FAM174A, WDR41, APBA3, ACP2, AASS, CCDC180, SLBP, FFAR4, SZT2, AAAS, KLHL12, ATF3, HOOK2, DNAI7, WDR90, SMG8, DHRS9, RIOK2, EIF2S2,
LARS1, NUDT13, TTC36, WDPCP, TALDO1, SF3B2, ARMC1, DARS2, IFT56, BCL6, MAGEH1, TIMM8B, VTN, AGPAT5, TPRN, CCDC97, RBM12B, OPA3, KHK, EID2B, SLC16A7, SFPQ, GNL3L, RPL3, HSPB8,
MRPS11, HMGN5, SNAPC2, HJURP, NISCH, CLP1, RASAL2, CBX5, MED8, SLC25A45, C3, TARS1, ZFYVE26, NUP35, TCAM1P, RNF20, NR1H3, MRPL21, THUMPD1, SDHD, UGT1A1, AKR1D1, LZTFL1, MEIS1, NRN1L,
STRIP1, GPAA1, BUD31, CD320, SMARCAD1, SLC20A1, PRKAG1, JAGN1, PRKX, OS9, AGTRAP, TNFAIP6, GPN2, NAT10, TSLIG3A, F2, SNX12, STEAP4, MAB21L4, SMPDL3B, PPP1R11, IFT38, NUDT21, GINS1, GBA1,
SDC1, HAUS6, FN3K, PPT1, GRN, SLC31A1, ZNF212, INSIG2, SLC34A2, CEP15, MAT1A, SAMHD1, MAP3K8, MLLT11, RPP14, ALDH6A1, ETF1, DPAGT1, CEP128, AK4, DYNLT2B, ELMOD3, PNPLA8, ATG16L1, COTL1,
TMEM33, EDEM2, MXD4, SLC71A1, CCDC51, KMT5A, ADAM28, LMO4, NOSTRIN, DLEU2, MED7, THEM4, IRAK3, CKS2, PPP1R15B, ISG20, GCC1, GCNT4, ZKSCAN3, TMCO4, CANX, SNHG5, ELP4, TEKT4, PHKG1,
GCKR, TTLL13, SERPINA3, SAMD8, MRPL46, SLC23A1, ABCC5, UOX, DNAL1, CNTROB, SLC10A1, TF, HMBS, SMAD6, CFAP96, FIP1L1, ESYT2, SRFBP1, BACC1, CNPY3, HSD17B10, ENKD1, SLC25A26, ZFP1, P2RY14,
SPRY4, IFT80, SUV39H1, ZNF420, HMOX1, NUF2, IFT172, PTCD1, CNPPD1, KAT8, GAA, DSN1, CDC42SE1, APOB, SNORA17A, IGHMBP2, UQCR10, HPX, KAT7, NEU2, RAB7B, OCIAD1, CPN2, ATP6V1F, SNORD49B,
RHOA, SNX15, KNG1, RUVBL2, LRRC61, ING3, LONRF3, SF3B5, URAD, CFAP210, ITIH4, DUSP18, INTS4, UQCRFS1, SPTY2D1, TFE3, HMGB2, ZNF219, SNHG11, GOSR1, SLCO2A1, MPHOSPH10, KDM1B, TNFRSF1A, CHEK1,
TTLL1, TRIM56, SLC12A6, BMF, CCDC85B, UGT2B10, TBP, ALKBH5, SIL1, HNRNPUL2, MST1, CSNK1D, SHQ1, GADD45B, UNC45A, FYRD1, OXNAD1, PNKD, ITIH3, ZNF672, IDS, MMUT, TAF8, ORMDL2, CCDC47,
CYBC1, PITPNB, C1orf115, TREH, STK25, BBS5, SLC26A6, USP2, FGF21, RPIA, QDPR, FKBP15, TTC9C, ZNHIT6, DRC10, SERPINC1, SNRPD2, XRCC5, BECN1, COMMD4, CNOT9, TRIM39, JMJD8, MIS18BP1, TECPR1,
C20orf173, FAM174C, H4C14, DTX4, RBM39, MAN1B1, C9, IFT27, TTI2, PRMT3, NRG4, INPP1, ENTPD6, HNRNPH1, F9, GRIPAP1, CCDC22, DLD, IGFALS, COQ5, KCNK13, CYP51A1, HP, SLC1A4, ACAT2,
PI4KA, FNBP4, NARS2, TSPYL2, QTRT2, LCP1, BLOC1S4, CFAP57, ABCF2, TRIB3, PIK3C2A, CARS1, C19orf44, LGR4, XRCC6, SYNPO2, ZZEF1, LRG1, ACOT4, PPM1F, TMEM25, POLR3H, ZUP1, CPB2, UBR4,
TMEM154, MDP1, NLRP12, LOC100129361, SLC33A2, APMAP

Study: PMID:23403033
